# dopamine neurotransmitter receptor activity

Organism: Bos taurus
Source: Gene Ontology annotations
Aspect: molecular function
Evidence codes: IEA electronic annotation

Combining with the neurotransmitter dopamine to initiate a change in cell activity.

Genes annotated directly: enables, IEA (5):
- DRD1 (dopamine receptor D1)
- DRD2 (dopamine receptor D2)
- DRD3 (dopamine receptor D3)
- DRD4 (dopamine receptor D4)
- DRD5 (dopamine receptor D5)

Identifier: GO:0004952
Parent terms: is a postsynaptic neurotransmitter receptor activity
Child terms with annotated genes: dopamine neurotransmitter receptor activity, coupled via Gs (2); dopamine neurotransmitter receptor activity, coupled via Gi/Go (3)
